Organism: Homo sapiens
Source: Harmonizome dataset TISSUES Text-mining Tissue Protein Expression Evidence Scores
Set type: tissue
Association: protein-tissue associations from automated text-mining of biomedical literature
Measurement: association by text-mining

Genes (1156):
THPO, MPL, ITGA2B, ITGB3, CD34, IL3, PF4, NFE2, IL11, GP9, VWF, CSF2, GP1BA, JAK2, ZFPM1, KITLG, EPO, FLT3, IL6, MSLN, GATA2, PPBP, ACHE, GP6, SELP,
GFI1B, RUNX1, NBEAL2, SPTA1, F8, MYH9, NUDC, MMRN1, TGFB1, MAFG, CD33, RGMA, F5, TAL1, F2R, TREML1, CXCL12, GMPS, MRTFA, TUBB1, CD38, ITGA2, GATA1, RGS18, CCND3,
RPS14, ETS1, EPOR, MEIS1, PTPN9, RAB27B, KLF1, CD9, CLEC1B, RANBP10, GP5, BCR, ANKRD26, IL1A, CD63, FN1, MASTL, CSF3, SMIM3, TYK2, LMO2, SRC, ZNF85, CD36, VAV1,
SEBOX, CD7, ALPG, ALPL, MAF, ALPP, AKT1, RAP1B, VIPAS39, TESC, LY6G6E, VPS33B, TP53I3, MPO, MYL9, MATK, SYK, ACP3, RABGAP1L, SCARB2, RARS1, MAMDC4, BCL2L1, RBM15, CD4,
CLPS, RCOR3, IFNA1, PGM1, SCARB1, GALNT8, SRGN, PTPN2, THBS1, CIB1, FCGR2A, ITGA5, CD19, SH2B3, FUT4, FLT3LG, F13A1, MECOM, STAT3, CSF1, DNM3, LY6G5C, MYH10, PTPN11, FGF2,
ADAMTS13, PROM1, PSMA7, OTOA, AURKB, ALB, TUBB, CSF2RA, TSPAN9, RASGRP2, LY6G6C, CCNB1, UBA5, COX5A, IL6R, PDGFB, LYN, IL1B, LAT, TNFRSF11B, FEN1, CD151, JPH4, GFI1, F13B,
CD177, NAAA, CRYBG1, TTLL4, PRKACG, MAFB, KLF10, GYPC, CSF1R, PDGFRB, ATXN2L, ORAI1, P2RX1, TP53, GYPE, CXCR4, CBFA2T3, EVPL, LCP2, AGO2, TNF, PCNA, MAFK, PTK2B, MYB,
HBG2, CIB3, HBA2, DNM2, RAI14, NFATC2, CD40LG, INPP4A, FTL, HOXB4, SPI1, FERMT3, FTH1, HBA1, THBD, NABP1, F3, GP1BB, AUP1, LAIR1, STAT1, SRF, TBXAS1, F2, VEGFA,
IFNA2, ZMAT3, IL9, CDC6, NPRL3, PLCG2, THY1, CD68, PF4V1, ACTN1, USP42, C1GALT1, CYGB, FLNA, HCK, SLC7A13, TTLL6, LIMS1, TFPI, WAS, F2RL2, SPP1, WDR1, PTPN3, LRRC32,
HLA-DPA1, IL11RA, TMX3, RAP1A, AGBL4, GTPBP6, SPARC, POU2F3, SYS1, RAP2C, PTGS1, GNAZ, STIM1, MAFF, ABCG4, FKBP5, RACGAP1, PLEK, RCOR2, DLK1, PTPN1, SETD2, ITGAM, SPSB4, PTH,
NCAM1, E2F6, PELO, CBL, FYN, RAP2B, GMNN, FGF1, HRAS, FIP1L1, ITGA4, PHLDA3, ANXA5, PTPRC, TGFB2, GRB2, NOTCH1, PSTPIP2, CCL15, SLC17A5, PLK3, TRPC1, DCBLD2, DUSP14, FGF4,
ABL1, CCL3, TFRC, RAC2, RPS23, FKBP4, KIT, MYO18A, TET2, SLC35D3, FGR, PTGDS, SERPINE1, IL9R, MTOR, PTS, MIR10A, IL4, GYPA, CDHR1, DAB2, JUN, ECT2, OSM, MAPRE3,
TSR2, VIPR1, PAXBP1, VCL, NFAT5, RETREG1, ZHX2, FUT8, MCFD2, PCGF1, RCOR1, CASP3, F10, GATA3, PTGIR, RPS6KB2, CD109, TLN1, PRKCQ, IL7, EMILIN1, OPRK1, PIGA, GAB2, PTPRU,
CLCA4, RALGDS, VASP, TF, UFM1, SERPINC1, TRPC4, PEAR1, ASXL1, LYL1, PSMC1, THBS2, CALR, PROS1, KCNA3, CCND1, MST1, SUCNR1, LPAL2, LGALS8, CLCA2, PTK2, NGFR, OPRPN, PTPN6,
IFITM3, CPB2, RAC3, CSK, CDKN1A, RAC1, SERPINB9, LIMS3, ITGAL, CDT1, ESAM, ERP44, SEPTIN5, CDK4, P2RY11, PPAN-P2RY11, ITGA6, ETS2, TBXA2R, DEK, MIR145, CKS1B, CDA, SGK1, LYZ,
FLT1, P2RY2, GNAQ, PRKCA, RASA3, FOS, CD226, CSF3R, ZMYM2, PARP9, PLG, HEMGN, BACH1, NFYA, KDR, TRIM33, EFHD2, RAP1GAP, UBASH3B, HP, STRC, STRCP1, FCGR1A, HOXD9, RAB27A,
CDKN2D, TXNDC9, CD79A, PBX1, BIRC5, IRAG1, F7, PLAT, CRP, PCLAF, GOT1, GOT2, SERPINF2, YWHAQ, MX2, FBL, PLA2G1B, ITGB2, CTTN, SELPLG, F12, TRPC6, ASH2L, FBLL1, HPSE2,
MAOB, CYP2C19, CBS, ZNF185, F9, SELE, JAK3, ICAM1, GUCY2C, NPR1, SRRM1, SLC6A4, IFNGR2, HADHB, P2RY6, ALOX12, P2RY12, INPP5A, PLCG1, VCAM1, KNG1, SELL, LAMA4, C5AR1, FAAH,
APOH, INS, PDE6B, CALM1, CALM3, CALM2, HPR, SULT1A4, PLA2G2A, NOS3, GGT1, ADCY2, SOD2, ACE, SULT1A1, ELANE, CTSG, HLA-C, PTGS2, RRBP1, PLA2G4A, DNAH8, GPX1, MAOA, MYLK,
HLA-A, CRKL, GPX4, MUC15, GPX5, MGAM, GBA1, CAT, CD40, MTHFR, MBTPS1, CR1, SRRM2, GSN, PDE3A, ATP12A, ATP4A, MAEA, LRP8, PRR4, B2M, GNLY, SERPIND1, APOE, CXCL8,
BUB1, JAK1, CCNB2, APOB, KAT5, PTPRD, RHOB, TRIM37, ABO, PGF, CTSA, HRG, CD55, P4HB, KLKB1, ITPR3, HADHA, RASD1, GUSB, PPIG, F11, IFNL3, RASA1, NT5E, CDH5,
ALOX5, DECR1, CHIT1, GNA15, USF1, SERPINE2, GNA11, AFP, HPSE, CCL2, ATP2A3, ITPR1, RPS6KA1, GLB1, CD47, F11R, P2RY1, TSPO, BCHE, ADRA2A, MMP9, MARK3, ADA, IGF1, GPX2,
NPM1, FURIN, THOP1, DCK, CD59, GGT2P, PDE5A, BTK, PCSK6, LPO, PSMG3, CADM1, MPI, COG2, C4A, PFKP, REN, ENTPD1, HPS1, PFN1, G6PD, IL2, PDPN, RASGRP1, TRPC3,
MT2A, RHD, PIK3C2A, PFN4, TYMP, FDPS, L3MBTL1, PON1, RHCE, CSN1S1, LARS1, SERPINA4, NR0B1, CCL5, LOX, SSB, GSTA1, TPM1, PTAFR, ANO6, CD5, CTSC, PFN2, GSTA3, ICAM2,
PLAU, MMP2, APOA1, RBMS1, GSTA4, GSTA2, CDC42, CD46, ITPA, LTF, PHF12, PFKM, TNNT2, C3, SPN, ENTPD3, TLR4, C1S, AK2, LPCAT2, APP, LAMP1, VAMP8, CFH, ITGB8,
PROC, C1QBP, PROCR, EDN1, JAM3, RAB32, FCER2, ITGB6, IDH1, ENTPD8, PLA2G10, S1PR2, DBH, ITGB7, SNAP23, LPAR5, S1PR4, PTGIS, ITGAV, CAST, OLR1, AZU1, CP, COL18A1, LRPAP1,
GAS6, PTPN12, PDGFA, AVP, ASRGL1, MIR223, PLA2G7, LDLR, SERPING1, MYLK3, ENPP2, SLC18A2, LEP, AP3B1, CD44, ABAT, CSNK2B, COMT, LPA, STX4, IGHV3-30, F2RL3, MAPK14, ITGB4, PRKG1,
UNC13D, TPH1, FGFR3, NPPA, GTSE1, LYVE1, SESN1, IL10, RAB38, IDH2, CBLIF, S1PR3, S1PR5, HMGCR, IL2RA, SULT1A3, MON2, ATP2B4, HBE1, PSMG4, HPS4, SLC10A2, ADRA2B, ADAM17, TIMP1,
HPS3, ITGB3BP, BDNF, MMP1, NONO, IL31RA, SCUBE1, BLOC1S3, CEACAM8, DLL1, NOS2, FYB1, PKLR, STX2, SAA1, GSR, CD22, RAP1GAP2, PTGDR, LTC4S, POMC, SERPINB1, DRAM1, DGKD, IL4I1,
CABIN1, TSKU, NSF, MGP, PKM, ANGPT1, CXCL1, MSN, EXTL3, AKR1B1, CD84, RALA, MCAM, PRNP, BLOC1S6, FCGR2B, ELF4, SERPINA5, ENTPD2, PIK3CG, HTR3A, NR1I2, RAB1B, SNRNP40, VAMP3,
S1PR1, SAR1A, CYP2C9, PDIA6, ARF3, IGLV3-10, INPP5B, MFGE8, TMSB4X, JPT1, HBB, C3AR1, IGLV2-8, HSH2D, SLC5A8, SDC1, SDHAF2, ITGB1, ADAMTS18, ZNF77, EFCAB7, VAMP1, ABCB1, ST8SIA2, FADS1,
FER, CAVIN2, LAMP2, PDSS1, MB, LPL, ICAM4, CFP, ADAM10, SERPINA1, HLA-DRB1, BAX, CXCL5, CD24, TAC1, SERPINH1, PIK3CB, A2M, GAPDH, PTPRG, GNB3, GPI, PIGG, AAAS, IRF6,
TLR2, HMOX1, PPARG, HTR1A, CDAN1, VAV3, TTR, PCTP, PRDX6, CD69, SEMA4D, HCLS1, CD1E, HK1, LGALS7, GPX3, FAM234A, EPB41, SP1, PRODH, RRM2B, LGALS1, RABGGTA, NDUFB9, CXCR2,
DEFA1B, MMP14, CPSF4, SUCLG2, ITGAD, APPL1, TRPM1, ICAM3, RPIA, PYGB, EVL, PYGL, ACTG1, TNFRSF1B, IGLV2-14, SNHG12, ARHGEF3, DEFA1, INPP5D, PYGM, IGLV9-49, MCRIP2, SRI, IFNGR1, BSG,
TIFA, PDS5B, HOXD11, LCK, DNMT3A, GNAS, MMP3, ANG, MAPK1, NDUFA5, HLA-B, CLNS1A, PLA1A, LCA10, TPMT, MMP25, CTSD, STAT2, LDHC, PRTN3, AMH, CD58, PTPA, ANGPTL6, IL1RN,
BGLAP, OSGEP, MLX, PDE3B, WASF3, PSTPIP1, OR4F29, TNNI3, PEX19, CS, UBE2D2, COL3A1, MMD, ELP1, APBB1IP, CALD1, UBR1, GOLPH3, HLA-G, PRM3, AOC3, CD80, LRG1, PRRC2A, SULT1A2,
CA2, ADRB2, PTGER4, BLOC1S4, SNORD1C, PRELID3B, MCM8, TFAP2A, DCN, CTSB, SLC9A1, CYCS, PIDD1, ANGPT2, SST, MGLL, SCIN, LDHA, PER1, TOP1, ZYX, FOXG1, ILK, LYST, SERPINB2,
EGR1, SRRD, RGS5, TNFSF13B, CALCA, FBLIM1, MAP3K11, SNX20, TIE1, NDUFA1, STXBP5, HEXD, RBM8A, TSPAN17, SLC25A16, FCGR3A, RNASE3, UBAP1, ARHGEF12, SERPINB6, GSTM2, RARA, EPHX2, LCAT, FPR1,
PARP1, HPGDS, RASGRP4, C1R, CD53, LIG3, CPB1, ECI1, ADCY7, PER2, NFRKB, PRP4K, HPS5, CXCR1, HLA-DRB3, NBPF10, TFF3, STXBP3, TLK1, CPA6, KRAS, FLNB, AKAP17A, PRCP, LTA4H,
SLC43A2, MTMR12, ABCG8, HMGA2, C5, ACAN, FBXL20, PLA2G6, AGTR1, CYP2B6, CXCL10, ARHGEF7, BACE1, ABCC4, STAT4, NBEA, PPT1, TXN, HEXA, NDP, SIRPA, NANP, PRF1, NALF2, C8B,
CAPN2, PGK1, STK4, PPIA, IL18, RBSN, IFNB1, MPIG6B, SPPL2B, NPS, HBD, SLC2A1, PLK2, B3GAT1, UBASH3A, GC, CX3CR1, CEPT1, CCR2, CST3, PTPN13, WRN, CNR1, MYOM1, HTR2A,
PTPRJ, PDIA2, MAP4K5, NME2, NAALAD2, G6PC1, HSD11B1, PRKD3, SPNS2, CCN2, TP53INP1, PLK4, PPARA, AMY2A, FASLG, PFKL, RGS10, FGB, AXL, IGFBP7, CCL22, CCL13, BHLHE22, ADORA2A, LPAR2,
SPHK1, SLC5A7, ANXA2, VEGFC, HPS6, UNG, AK1, PODXL, DRC11, WT1, PLAUR, COMMD6, MATN1, PGAP3, PREB, FERMT2, TFAP2B, GCG, FGG, NRAS, MAP6, ANXA6, RPE65, PDGFC, KLK4,
SERINC5, TIMP2, NPY, RDX, ROCK1, CREG1, EPHX1, FCGRT, CARMIL1, SERPINB8, RHOD, CA8, TNFSF14, ESR1, PPCS, LAP3, CAND2, CCR5, CFAP251, EDA, SULT2A1, ELP4, NPHS1, VPS45, DIO3,
TPT1, MRAP, DPYD, MN1, SLC35G5, HPGD, ACTA2, CYP3A4, ACTB, VPS33A, RALB, CD52, RFC2, IFNA21, SCAI, CD2, DNMT3B, NGF, TAF1, PDE4A, PTGES, POLDIP3, PPP1R12A, KRT83, PLCB2,
CYP1A2, AP2B1, ACKR1, CASP9, CCL17, CSN3, RPS19, CERK, TRPM7, HRH2, HVCN1, TSPAN1, HSPE1, HAND1, GSTM1, TPI1, APCS, ABCG5, ALLC, LILRA2, GPANK1, SLC4A1, IFNA17, ADCY8, DNASE1,
PDZK1IP1, RAB3B, RNASEH2A, ATP2A1, MIXL1, CD163

Set: megakaryocyte
A large cell that has a lobulated nucleus, is found especially in the bone marrow, and is the source of blood platelets. (BRENDA Tissue and Enzyme Source Ontology, BTO_0000843)
